Organism: Homo sapiens
Source: ChEA3 tissue library, upper GI
Content: genes co-expressed with the factor in samples of this tissue

Co-expressed genes (300):
RP11-665C16.9, HNRNPLP2, ZIC2, EIF4A1, FOXO3B, RP11-101E3.5, RP11-295K3.1, UBTD1, GATA3, BCL9L, YBX2, HMGN2P3, VIT, KREMEN2, KBTBD4, TPD52L2, ZNF768, MTND4LP30, NRGN, ILRUN, GJD3, EIF4G2, ANO2, HPS6, NCAPD2,
ATP2A2, MYO1E, RP11-343C2.11, FURIN, MMP14, EIF3B, ATP5MF-PTCD1, ARPC1B, DLX3, CDH3, SLC9A3P2, DPP7, MSN, VAX2, MAPRE1, XRCC6P2, MUS81, CEP55, NEK2P4, IQCJ-SCHIP1, GJA3, HMX1, HOXD11, RPL7A, YBX1,
RP11-548K23.11, PXN, GOT2, MYBL2, KRT9, SLC36A1, ULBP3, CCT6A, EGFR, RP11-514O12.4, USB1, AL021546.6, RP11-989E6.13, CCT5, YBX1P2, FAM53A, PKM, SSTR5, CTSZ, HOXD13, SLC25A5P5, EIF5A, CDC6, TIGD3, KLK14,
SF3B3, IRAK1, TSSK5P, POTEF, UBQLN4P1, MTX1LP, ACTBP1, SLC1A3, SSU72L5, RANGAP1, GUCA1B, ANXA2P1, SRP9P1, RP11-244F12.1, SLC39A1, GEMIN8P4, RP11-805F19.4, ALX4, HIRA, TEX19, RP11-262H14.5, KRT8P14, EMB, YWHAZP2, CCT5P2,
TLX1, SSU72L2, LGMNP1, RP11-500M8.7, VOPP1, HOXC13, RP5-961K14.1, NECAB2, HNRNPA1P8, PODXL, AHCY, CHCHD2P2, RBMX, GAPDHP38, CHCHD2P8, CENPB, ALG1L6P, COL17A1, EEF1A1P38, PSPHP1, RANP1, SCD, C1QL4, HNRNPA3P12, YWHAG,
ACTL8, GAPDHP58, CHMP4B, EEF1A1P16, TSSK6, ERF, HSPE1P3, TRRAP, RANP6, POLR2A, POTEKP, LMNB1, PDIA3, CHTF8, RP13-582O9.6, RPN2, HOXD12, SURF4, KRT8P13, LHX6, PFN1, PPIAP9, FSCN1, GAPDHP69, RP11-603B24.2,
LHX3, ABHD17AP4, GBA1, SENP3-EIF4A1, FASTKD5, ACTN4P1, RP11-146E13.5, DUSP5P1, AC097711.1, AEN, MTSS2, CRYBB2, CDC25B, ADAM15, RP11-173E2.1, CAV1, POLD2P1, ACTG1P11, ACTG1P2, PSMD2, OXCT2, IGFBP6, SPINDOC, INHA, MPRIPP1,
DNASE1L1, SPANXA1, SPANXA2, MYOF, EIF4A1P7, RPL4, FIBCD1, WNT7B, FAM201B, CYP2D8P, PRPS1P2, UNC13D, TMEM63C, RHOQP3, RAP2CP1, PAX7, LAMA5, ELF4, RP4-641G12.4, HNRNPA3P10, GAPDHP65, RP11-216L13.21, CTD-2545G14.7, FOXM1, PKMP5,
OR2AG2, RP11-540B6.2, XRCC6P5, ARF3, HMGA1P1, KRT8P48, HMGA1P8, RP11-447H19.1, CTD-2207O23.12, TPI1P1, ACTBP2, PES1, KRT18P28, ZNFX1, SPATA31F1, SNRPFP1, BNIP3P11, SCRN1, NUS1P3, SEC16A, FSHR, OR13D1, TPM3, TOMM34, HSPD1P5,
EIF4H, ACTN1, RPS2, SPANXC, RCC2P4, EIF4G1, AC104131.1, PLXND1, KLK6, YWHAZP4, VAV2, P2RY12, WNT3A, KLK9, SCDP1, ESPNL, KRT74, RP11-571M6.15, FZD4, UCN2, PPP1R16B, EN1, RP11-458F8.1, TUBB2BP1, AC002985.3,
PFKP, PRPF8, HOXC10, G6PD, LPCAT1, ACTG1P15, RP11-5P18.10, AC018641.7, HTR6, HOXC9, NSUN2, KCNJ5-AS1, CTD-2033A16.2, GART, CAPN1, GAPDHP29, RPS13P2, ALDOA, HNRNPA1P28, OAS3, NACC2, ALPP, ANXA2P3, PSPH, RP11-61N20.3,
PRNP, MCM7, FASN, CYCSP39, ACTG1P19, KRT8P7, EIF5AP4, SOX15, PPP1R26, HSP90AB1, SH2D2A, VAPB, MYH9, ARHGEF34P, TLR6, RP11-630I5.1, HSPD1, KRT8P5, NUP188, HK2P1, RBMXP2, TESK1, RP11-390G14.1, PLB1, CCT3

Transcription factor: TEAD4 (TEA domain transcription factor 4)
